TCCSUP
Homo sapiens, Harmonizome dataset CCLE Cell Line Gene CNV Profiles

disease: transitional cell carcinoma (Cell Line Ontology, CLO_0009283)

Set type: cell line
Association: gene-cell line associations by copy number variation of gene across cell lines
Measurement: copy number variation by microarray

High copy number (214):
LOC647859, NAIP, GTF2H2, GUSBP9, CD24, E2F3, CDKAL1, PCAT19, SOX4, CASC15, ADAMTS14, SGCZ, LOC729737, OCLN, SFTPA2, PRKN, PURPL, CDH9, MIR3612, PTGER4, MROH2B, TTC33, SNORD72, LOC100506548, RPL37,
CARD6, PRKAA1, SLC15A4, GLT1D1, PIWIL1, LOC100190940, SFSWAP, FZD10, FZD10-AS1, RIMOC1, FBXO4, HMGCS1, CCL28, P2RX2, LRCOL1, SELENOP, C7, PLCXD3, PXMP2, PGAM5, MMP17, MORN3, ORAI1, NOC4L, DDX51,
PUS1, OXCT1, PRDM9, GDNF, CCDC152, LOC153684, LOC648987, ANXA2R, LOC100132356, NIM1K, ZBTB35, SETD1B, LINC01089, HPD, RHOF, GHR, TMEM267, POLE, C5orf34, LINC02393, PAIP1, MRPS30, PMCHL1, IL7R, DAB2,
LOC646719, SLC1A3, SPEF2, C9, RAN, ANKLE2, RGPD4, CPLANE1, NUP155, NIPBL, LINC01257, RIMBP2, LOC440117, TMEM120B, GALNT9, EP400, EP400P1, ULK1, SNORA49, LOC100130238, STX2, BCL7A, PSMD9, CFAP251, LOC340107,
LINC00943, FYB1, CAPSL, LINC00939, SKP2, MIR580, GOLGA3, NADK2, CHFR, LINC00944, RNF34, EGFLAM-AS4, WDR70, LMBRD2, UGT3A2, UGT3A1, EGFLAM, SLC45A2, RXFP3, LOC340113, TARS1, NNT, LINC00507, LOC401177, LOC100128554,
MIR3650, RICTOR, NPR3, TTC23L, RAD1, BRIX1, DNAJC21, AGXT2, LIFR, SUB1, ADAMTS12, RANBP3L, CAMKK2, ANAPC5, KDM2B, FBRSL1, ADGRD1, LSP1P3, MLXIP, FGF10, AMACR, C1QTNF3, B3GNT4, DIABLO, IL31,
TYW1, LRRC43, VPS33A, CCDC92, BASP1-AS1, BASP1, CDH12, CDH18, PRLR, MIR4279, MTMR12, AACS, ZNF605, DENR, HCAR3, HCAR1, CDH6, P2RX4, CFAP90, FASTKD3, HCAR2, ZNF10, RAI14, DROSHA, C5orf22,
ZFR, TMEM233, MTRR, P2RX7, OSMR, ATP6V0A2, DNAH10, NOS1, DDX55, TAS2R1, HIP1R, VPS37B, CCDC62, RSRC2, MIR4458, MIR4458HG, LOC729506, LOC442132, ABCB9, OGFOD2, MIR4304, ARL6IP4, CDK2AP1, KNTC1, HNF1A,
HNF1A-AS1, SBNO1, OASL, C12orf43, ZNF26, MIR4636, PRKAB1, HSPB8, LINC00934, ACADS, SNHG18, SNORD123, VSIG10, ZNF268

Low copy number (404):
ANKHD1, ATF6, FAM47E-STBD1, ANKHD1-EIF4EBP3, AHI1, RETREG1, QTMAN, SOCS6, FAIM2, CRADD, CSH2, GH2, PI4KA, RCBTB2, EML5, LPAR6, CSH1, AKAP13, CDH2, MALT1, SNTG2, CSMD3, SETBP1, FAM153B, CTSO,
MGAM, OR2T3, HS1BP3, ACTR3BP2, FAM133DP, TYW3, RAB11FIP5, LOC1720, SPATA45, FBXL7, FAM161A, CCT4, MIR5192, LBX2, PCGF1, LBX2-AS1, TLX2, MOGS, CCDC142, MRPL53, MTHFD2, DQX1, AUP1, WBP1, HTRA2,
TTC31, DOK1, LOXL3, INO80B, INO80B-WBP1, FAM95A, DGUOK, TET3, MOB1A, BOLA3-DT, EMX1, SFXN5, SPR, CCT7, NOTO, SMYD5, PRADC1, RB1, FBXO41, ACTG2, STAMBP, C2orf78, TPRKB, DUSP11, NAT8B,
TMEM17, TMSB10, SNRNP27, COX5B, MPHOSPH10, SNRPG, NFU1, LOC100133920, PAIP2B, REG3A, REG1CP, CLEC4F, FIGLA, MIR4264, VWA3B, CNGA3, LRMDA, GGT8P, DCTN1, DCTN1-AS1, RTKN, WDR54, C2orf81, SNORA70B, AHSA2P,
MIR5000, B3GNT2, SLC4A5, HK2, SEMA4F, M1AP, OR7E91P, ANKRD53, TEX261, VAX2, ANKRD20A8P, TGFA, BOLA3, CD207, CYP26B1, TIMCC, ZNF638, EGR4, NAT8, ALMS1, GCFC2, BMP10, GKN2, TEKT4, LOC442028,
PCBP1-AS1, PCBP1, LINC01816, C2orf42, FUNDC2P2, MXD1, ASPRV1, LOC654342, MIR3126, PCYOX1, TIA1, RAB1A, CFAP36, SLC1A4, CD8A, MAL, GMCL1, XPO1, NAGK, LGALSL, MIR4434, TXNDC9, LYG1, LIPT1, C2orf15,
LOC339807, SMYD1, FABP1, ATP6V1B1, OTX1, LOC100132215, MIR4780, MIR3682, KCNIP3, PROM2, SNORD92, SNORD53, DEMA1, LOC339803, TRABD2A, SANBR, PEX13, LOC90784, SUCLG1, ANTXR1, GFPT1, PPP4R3B, LOC400958, CEP68, SNORA36C,
ANAPC1P1, EVA1A, FBXO48, WDR43, LOC644838, ETAA1, ACTR1B, C1D, COA5, UNC50, ZAP70, MGAT4A, THNSL2, MIR216A, MIR216B, MIR217, SMYD3, MDH1, EIF5B, REV1, MRPL30, MITD1, SERTAD2, LYG2, TSGA10,
KRCC1, MEIS1-AS3, CHST10, PDCL3, DBIL5P2, PNPT1, CRYZ, GPR75, CHMP3, KDM3A, FOXI3, LRRTM1, ZNF514, ZNF2, MRPS5, PAPOLG, REL-DT, REL, PUS10, GGCX, LOC100630918, MAT2A, PELI1, PCDH11X, CLIP4,
PCARE, REG1B, PRORSD1P, TRMT61B, SPDYA, AAK1, PLEK, ANXA4, APLF, TRIM43B, CNRIP1, PNO1, C2orf92, USP34, AFTPH, MIR4778, LONRF2, NMS, DYSF, ERLEC1, ASB3, EIF2AK3, SPMIP9, RPIA, TRIM43,
RNF103, ACTR2, KCMF1, RPL23AP32, UGP2, GKN1, FAHD2A, BCL11A, MIR4779, TGOLN2, LOC284950, POLR1A, VAMP5, CAPG, VAMP8, SH2D6, ATOH8, C2orf68, SFTPB, RNF181, GNLY, TMEM150A, USP39, DNAH6, MIR4432,
MRPL35, RPS27A, REG3G, CD8B, CCDC88A, TMEM127, CIAO1, SNRNP200, STARD7, STARD7-AS1, DUSP2, ASTL, ITPRIPL1, GPAT2, ADRA2B, FAHD2CP, DNAAF10, TMEM131, PPP3R1, EFEMP1, COMMD1, CLHC1, SNORD89, RPL31, CNOT11,
TBC1D8, MIR5696, RNF149, POLE4, EXOC6B, IL33R, IL18R1, MIR4772, IL18RAP, SNORD94, PTCD3, EHBP1, PPP1CB, NEURL3, ARID5A, CHAC2, GPR75-ASB3, LOC100505716, PSME4, SLC67A2, TMEM182, SLC9A2, ALMS1P1, CRACDL, ARHGAP25,
ST3GAL5, ELMOD3, MTIF2, NCAPH, INPP4A, ANKRD36BP2, MEIS1, IMMT, MIR3127, CNNM4, CNNM3, ANKRD23, ANKRD39, LMAN2L, FER1L5, KANSL3, MCEE, RETSAT, LINC00309, FANCL, VPS54, IL1R2, SEMA4C, FAM178B, PLB1,
EIF2B4, SNX17, GTF3C2-AS1, GCKR, IFT172, SLC30A3, MPV17, FNDC4, NRBP1, UCN, ZNF513, PPM1G, FTH1P3, DNAJC5G, TRIM54, KRTCAP3, GTF3C2, EMILIN1, KHK, TCF23, SLC5A6, OST4, PRR30, CGREF1, PREB,
ABHD1, ATRAID, SPATA31H1, RFX8, MIR4436A, FOSL2, CIMIP2C, CIB4, YPEL5, MAP4K4, IL1R1, MAPRE3, AGBL5, TMEM214, MRPL33, CENPA, IL36R, CCDC121, GPN1, SUPT7L, SLC4A1AP, LOC375196, BABAM2-AS1, MIR558, TMEM178A,
RTN4, CCDC85A, VRK2, TSLIG3A
